GO term: phospholipase inhibitor activity
Species: Gallus gallus
Database: Gene Ontology annotations
Description: Binds to and stops, prevents or reduces the activity of a phospholipase, an enzyme that catalyzes of the hydrolysis of a phospholipid.
Identifier: GO:0004859
Parent terms: is a lipase inhibitor activity
Child terms with annotated genes: phospholipase A2 inhibitor activity (1)
Aspect: molecular function
Evidence codes: IBA biological aspect of ancestor; IEA electronic annotation

Genes annotated directly (4):
- ANGPTL3 (angiopoietin like 3): enables, IBA; IEA
- ANXA1 (annexin A1): enables, IEA
- ANXA2 (annexin A2): enables, IEA
- PINLYP (phospholipase A2 inhibitor and LY6/PLAUR domain containing): enables, IEA
